Relations of Homo sapiens REDIC1 in curated interaction databases, through Pathway Commons

REDIC1 interacts with DYNLL1 (IntAct/BioGRID) [PMID 32296183]; DYNLL2 (IntAct/BioGRID) [PMID 25416956, 31515488]; LMO4 (IntAct/BioGRID) [PMID 32296183]; NXF1 (IntAct/BioGRID) [PMID 32296183]; TNPO2 (IntAct/BioGRID) [PMID 32296183].